Organism: Homo sapiens
Source: Enrichr library lncHUB lncRNA Co-Expression
Set type: genes whose expression correlates most with the named gene across public RNA-seq samples
Resource: https://amp.pharm.mssm.edu/lnchub/

Genes (100):
- FMO5 (flavin containing dimethylaniline monoxygenase 5)
- A1BG (alpha-1-B glycoprotein)
- HSD17B2 (hydroxysteroid 17-beta dehydrogenase 2)
- SERPINA1 (serpin family A member 1)
- F2 (coagulation factor II, thrombin)
- ASGR2 (asialoglycoprotein receptor 2)
- SLC67A1 (solute carrier family 67 member 1)
- VNN3P (vanin 3, pseudogene)
- EXOC3L4 (exocyst complex component 3 like 4)
- ALB (albumin)
- APOM (apolipoprotein M)
- C8G (complement C8 gamma chain)
- TFR2 (transferrin receptor 2)
- APOF (apolipoprotein F)
- APOC2 (apolipoprotein C2)
- LAMTOR2 (late endosomal/lysosomal adaptor, MAPK and MTOR activator 2)
- DIP2C-AS1 (DIP2C antisense RNA 1)
- VTN (vitronectin)
- LPA (lipoprotein(a))
- ANGPTL3 (angiopoietin like 3)
- GCHFR (GTP cyclohydrolase I feedback regulator)
- APOC4-APOC2 (APOC4-APOC2 readthrough (NMD candidate))
- SULT1A2 (sulfotransferase family 1A member 2)
- SLC22A10 (solute carrier family 22 member 10 (gene/pseudogene))
- PGLYRP2 (peptidoglycan recognition protein 2)
- APOA1 (apolipoprotein A1)
- C8B (complement C8 beta chain)
- TST (thiosulfate sulfurtransferase)
- SPR (sepiapterin reductase)
- SCLY (selenocysteine lyase)
- NR0B2 (nuclear receptor subfamily 0 group B member 2)
- CYP2C18 (cytochrome P450 family 2 subfamily C member 18)
- DNAJC17 (DnaJ heat shock protein family (Hsp40) member C17)
- GLTPD2 (glycolipid transfer protein domain containing 2)
- SHBG (sex hormone binding globulin)
- LRG1 (leucine rich alpha-2-glycoprotein 1)
- GOLT1A (golgi transport 1A)
- C5 (complement C5)
- PLA2G12B (phospholipase A2 group XIIB)
- FTCD (formimidoyltransferase cyclodeaminase)
- MPST (mercaptopyruvate sulfurtransferase)
- AMBP (alpha-1-microglobulin/bikunin precursor)
- AMDHD1 (amidohydrolase domain containing 1)
- TTC39C (tetratricopeptide repeat domain 39C)
- AGXT (alanine--glyoxylate aminotransferase)
- PLGLB1 (plasminogen like B1)
- PROZ (protein Z, vitamin K dependent plasma glycoprotein)
- CREB3L3 (cAMP responsive element binding protein 3 like 3)
- MST1 (macrophage stimulating 1)
- GALK1 (galactokinase 1)
- ASGR1 (asialoglycoprotein receptor 1)
- TM4SF5 (transmembrane 4 L six family member 5)
- GAMT (guanidinoacetate N-methyltransferase)
- THPO (thrombopoietin)
- CFHR1 (complement factor H related 1)
- APOA2 (apolipoprotein A2)
- NSUN6 (NOP2/Sun RNA methyltransferase 6)
- GPT (glutamic--pyruvic transaminase)
- PAQR9 (progestin and adipoQ receptor family member 9)
- PROC (protein C, inactivator of coagulation factors Va and VIIIa)
- SERPINF2 (serpin family F member 2)
- GOT1 (glutamic-oxaloacetic transaminase 1)
- C4BPB (complement component 4 binding protein beta)
- A1CF (APOBEC1 complementation factor)
- F7 (coagulation factor VII)
- DDTL (D-dopachrome tautomerase like)
- TRIM15 (tripartite motif containing 15)
- FGL1 (fibrinogen like 1)
- ASL (argininosuccinate lyase)
- HAL (histidine ammonia-lyase)
- PRSS48 (serine protease 48)
- KLKB1 (kallikrein B1)
- HPX (hemopexin)
- XYLB (xylulokinase)
- APOC1 (apolipoprotein C1)
- ITIH1 (inter-alpha-trypsin inhibitor heavy chain 1)
- UBE2F-SCLY (UBE2F-SCLY readthrough (NMD candidate))
- FOXA3 (forkhead box A3)
- SERPINA2 (serpin family A member 2 (gene/pseudogene))
- HAAO (3-hydroxyanthranilate 3,4-dioxygenase)
- PXMP2 (peroxisomal membrane protein 2)
- CCL15 (C-C motif chemokine ligand 15)
- DECR2 (2,4-dienoyl-CoA reductase 2)
- CACFD1 (calcium channel flower domain containing 1)
- HSPB9 (heat shock protein family B (small) member 9)
- F11 (coagulation factor XI)
- FUOM (fucose mutarotase)
- NDUFV2 (NADH:ubiquinone oxidoreductase core subunit V2)
- FAH (fumarylacetoacetate hydrolase)
- MGMT (O-6-methylguanine-DNA methyltransferase)
- ITIH4 (inter-alpha-trypsin inhibitor heavy chain 4)
- IGFBP1 (insulin like growth factor binding protein 1)
- ITIH3 (inter-alpha-trypsin inhibitor heavy chain 3)
- ETFB (electron transfer flavoprotein subunit beta)
- RNASE4 (ribonuclease A family member 4)
- PLGLB2 (plasminogen like B2)
- HGFAC (HGF activator)
- SLC22A9 (solute carrier family 22 member 9)
- ANG (angiogenin)
- DDT (D-dopachrome tautomerase)

Gene set: AGAP1-IT1
